# Beckwith-Wiedemann syndrome due to imprinting defect of 11p15 ORPHA:231117

Organism: Homo sapiens
Source: Enrichr library Orphanet Augmented 2021
Set type: genes associated with a disease
Resource: http://www.orphadata.org/

Genes (103):
RBP1 BCAM CCDC3 FBXL7 ANGPTL2 AMOTL2 FMOD SHC2 TNS2 CDO1 PDGFRA CGNL1 COL4A2 TEAD1 ADAMTS9 PDZRN3 COL3A1 FKBP10 ADGRL2 AKAP12 OBSL1 SYDE1 EDNRA CDH11 NR2F1
MPDZ HSPB6 FZD4 IGFBP5 FN1 FLNC PARVA FRZB CPE NES MFAP4 COL4A1 TJP1 TPM1 SERPINA5 TMEM47 SCARA3 TIMP3 COL27A1 COL6A1 LIFR PLSCR4 NUAK1 MXRA5 PLPP3
AGTR1 RAMP2 AGT H19 TBX2 PHLDB1 DAB2IP FBLN1 PKDCC OLFML3 LMOD1 KCNQ1OT1 VWA1 CXCL12 RASL12 ISLR FARP1 PROX1 KCNJ8 HSPB8 FERMT2 JCAD LMCD1 COL1A1 SMARCA1
CHRD COL5A2 CCN2 ZNF423 PPP1R3C BGN FSTL1 MASP1 MAGI1 GPC6 PTPN21 TBX3 F10 DLC1 NYNRIN FNDC4 C1QTNF5 PTH1R LAMB2 LUM NR2F2 IGF2 CALD1 LAMB1 COL1A2
COL14A1 TSPAN9 YAP1
